Regulator: mmu-miR-574-5p
Species: Mus musculus
Database: RegNetwork

Targets (181):
9530091C08Rik, Acaa2, Acnat2, Adamts18, Adgrb2, Agbl5, Ankrd55, Aqp1, Arih1, Arpp21, Asb11, Atp11a, Atxn10, Auh, Barx1, Bcar3, Bcat2, Bub1, C1ql2, C77370, Capn13, Capns1, Ccdc32, Ccnt2, Cep170,
Clec4d, Cmah, Cnga2, Cog4, Coro2b, Cox6a2, Creb3, Csmd1, Ctc1, Ctdnep1, Cxcl11, Cystm1, Dab1, Dagla, Dcx, Dimt1, Dlc1, Dlg2, Dnajc25, Eef1a2, Elapor1, Enpp2, Epas1, Exoc3l4, Fezf1,
Fgf14, Fhl1, Fhod3, Fndc3a, Foxf2, Fubp1, Gabrb2, Galnt3, Get3, Glrx3, Gm11437, Gnao1, Gng11, Gpr88, Grin2b, Hectd1, Hif3a, Hsf1, Iftap, Igf1r, Ina, Iqsec2, Irf2, Irf9, Irx5,
Itga10, Itgae, Itsn2, Kcmf1, Kcnh5, Kcnip4, Kcnj10, Kdm5b, Kif3a, Kncn, Kpna2, Krt23, Lama2, Lhfpl4, Lingo2, Lmnb1, Lrch1, Lrrk1, Lyve1, Maff, Mamdc2, Map3k7cl, Map7d1, Marchf9, Memo1,
Mff, Mindy2, Mpped2, Ms4a5, Myh8, Myrip, Nab2, Nadk, Ndp, Ngf, Nlk, Nppc, Nrip3, Nrp2, Nup98, Nyap2, Oaz1, Orai1, Otx1, Pak3, Pakap, Pcdh11x, Pced1a, Pcm1, Pgr,
Phactr3, Pigr, Pitpnb, Ppargc1a, Proser1, Psmd5, Qtman, Rab3b, Rab6b, Ralb, Ralgps1, Ralyl, Rbpms2, Rgn, Rgs4, Rhebl1, Ric1, Rnf19a, Rnf220, Rpl29, Rsu1, Samsn1, Sat1, Septin6, Slc10a3,
Slc4a3, Slc4a4, Slco4a1, Slitrk5, Sspo, Sumo2, Svep1, Sys1, Syt3, Tada2a, Tax1bp1, Tgfb1i1, Tial1, Tmem239, Tmem270, Tnfaip1, Tnr, Ttc28, Vwa8, Wasf1, Wiz, Wnt7a, Wnt7b, Xdh, Yaf2,
Yap1, Ylpm1, Ywhaz, Zfp46, Zfp655, Zfp866
